Organism: Homo sapiens
Source: DisGeNET, all sources
Class: Anatomical Abnormality

Score 0.1 to 0.3 (12):
- FLNA (filamin A)
- HRAS (HRas proto-oncogene, GTPase)
- LTBP3 (latent transforming growth factor beta binding protein 3)
- TONSL (tonsoku like, DNA repair protein)
- MAP3K7 (mitogen-activated protein kinase kinase kinase 7)
- TBX3 (T-box transcription factor 3)
- GRIP1 (glutamate receptor interacting protein 1)
- GMNN (geminin DNA replication inhibitor)
- NIN (ninein)
- SNIP1 (Smad nuclear interacting protein 1)
- FRAS1 (Fraser extracellular matrix complex subunit 1)
- FREM2 (FRAS1 related extracellular matrix 2)

Score below 0.1, mostly text-mined (5):
ESR2 IFNG IL17A GER PLF

Disease: Subglottic stenosis
UMLS: C0238441
